Disease: NLRP12-associated hereditary periodic fever syndrome
Species: Homo sapiens
Database: Orphanet rare diseases and associated genes
Description: A rare autoinflammatory syndrome characterized by episodic and recurrent periods of fever combined with various systemic manifestations such as myalgia, arthralgia, joint swelling, urticaria, headache and skin rash. Common trigger of these episodes is cold.
Identifier: ORPHA:247868
Parent terms: is a Genetic autoinflammatory syndrome with skin involvement; is a Hereditary periodic fever syndrome; is a Autoinflammatory syndrome with skin involvement

Associated genes (1):
- NLRP12 (NLR family pyrin domain containing 12): disease-causing germline mutation(s), PMID:18230725
